Phenotype: small lung saccule
Species: Mus musculus
Database: Mouse Genome Informatics, Mammalian Phenotype annotations of single-gene genotypes
Description: reduced size of the transient dilations of the developing alveolar (or transient) ducts, which transform into a transitory alveolar duct as soon as it develops further branches; the last transitory saccule formed on each pathway is a terminal saccule that develops into an alveolar sac after birth
Identifier: MP:0010827
Synonyms: reduced lung saccule size; small alveolar saccule
Parent terms: is a abnormal lung saccule morphology

Genes whose perturbation gives this phenotype (8):
- Nfib (nuclear factor I/B): Nfib<tm1Rmg>/Nfib<+> PMID:15632069
- Bmper (BMP-binding endothelial regulator): Bmper<tm1Cpat>/Bmper<+> PMID:19221194
- Zswim8 (zinc finger SWIM-type containing 8): Zswim8<em1Jtm>/Zswim8<em1Jtm> PMID:37553261
- Trip11 (thyroid hormone receptor interactor 11): Trip11<Gt(AJ0490)Wtsi>/Trip11<Gt(AJ0490)Wtsi> PMID:19112494
- Ccn2 (cellular communication network factor 2): Ccn2<tm1Kml>/Ccn2<tm1Kml> PMID:18213577
- Kcnj13 (potassium inwardly-rectifying channel, subfamily J, member 13): Kcnj13<tm1(KOMP)Vlcg>/Kcnj13<tm1(KOMP)Vlcg> PMID:26402555
- Pthlh (parathyroid hormone-like peptide): Pthlh<tm1Hmk>/Pthlh<tm1Hmk> PMID:15162506
- Gli2 (GLI-Kruppel family member GLI2): Gli2<tm1Alj>/Gli2<tm1Alj> PMID:9731531
